# C6 deamination of adenosine

Organism: Homo sapiens
Source: miEAA, miRPathDB Reactome mature

microRNAs (1):
hsa-miR-130b-3p
